# GO0008089 anterograde axon cargo transport

Organism: Mus musculus
Source: miEAA, miRWalk GO mature

microRNAs (6):
- mmu-miR-149-5p
- mmu-miR-223-3p
- mmu-miR-297a-5p
- mmu-miR-324-3p
- mmu-miR-758-3p
- mmu-miR-7b-5p
